GO term: regulation of division septum assembly
Species: Candida tropicalis MYA-3404
Database: Gene Ontology annotations
Description: Any process that modulates the frequency, rate or extent of division septum formation. Division septum formation is the assembly and arrangement of a septum that spans the plasma membrane interface between progeny cells following cytokinesis.
Identifier: GO:0032955
Synonyms: regulation of division septum formation
Parent terms: is a regulation of cell septum assembly
Regulates: regulates division septum assembly
Aspect: biological process
Evidence codes: IEA electronic annotation

Genes annotated directly (1):
- ACE2 (DNA-binding transcription factor): acts upstream of or within, IEA
